Transcription factor: EHF (ETS homologous factor) (part 5 of 5)
Species: Homo sapiens
Database: UniBind robust binding sites
Method: ChIP-seq peaks with a well-placed motif match, within 1000 bases of a transcription start site; from most of the collection's experiments

Genes with a site, most supported first, continued:
LOC107985694, UPF3B, RNF113A, NDUFA1, ENSG00000179101, ZNF280C, STK26, MBNL3, HS6ST2, PABIR3, PABIR2, LINC02243, ZNF449, ZNF75D, ENSG00000290806, VGLL1, ATP11C, TMEM185A, MTM1, MTMR1, IDH3G, SSR4, RPL10, AC245140.2, G6PD,
CMC4, BRCC3, MTCP1, PRKY
